Tarlov Cysts
Rattus norvegicus, Rat Genome Database disease ontology annotations

Perineurial cysts commonly found in the SACRAL REGION. They arise from the PERINEURIUM membrane within the SPINAL NERVE ROOTS. The distinctive feature of the cysts is the presence of spinal nerve root fibers within the cyst wall, or the cyst cavity itself.

Identifier: DOID:9000482
Synonyms: Perineural Cyst; Perineural Cysts; Perineurial Cyst; Perineurial Cysts; Sacral Perineural Cyst; Sacral Perineural Cysts
Parent terms: is a peripheral nervous system disease; is a Cysts
Evidence codes: ISO sequence orthology

Genes annotated directly (1):
- Utp20 (UTP20 small subunit processome component): ISO from ClinVar PMID:25741868
